GO term: cysteine-type endopeptidase inhibitor activity
Species: Mus musculus
Database: Gene Ontology annotations
Description: Binds to and stops, prevents or reduces the activity of a cysteine-type endopeptidase.
Identifier: GO:0004869
Parent terms: is a endopeptidase inhibitor activity
Child terms with annotated genes: calcium-dependent cysteine-type endopeptidase inhibitor activity (2)
Aspect: molecular function
Evidence codes: IBA biological aspect of ancestor; IDA direct assay; IEA electronic annotation; IMP mutant phenotype; ISO sequence orthology; ISS sequence or structural similarity; TAS traceable author statement

Genes annotated directly (10):
- Naip1 (NLR family, apoptosis inhibitory protein 1): enables, IMP PMID:16735463; IBA
- Ngp (neutrophilic granule protein): enables, IDA PMID:21518852; IEA; IBA
- Arrb1 (arrestin, beta 1): enables, IMP PMID:19915011
- Serpinb3b (serine (or cysteine) peptidase inhibitor, clade B (ovalbumin), member 3B): enables, IDA PMID:15203214; ISO
- Spock1 (sparc/osteonectin, cwcv and kazal-like domains proteoglycan 1): enables, ISS; ISO
- Ctla2b (cytotoxic T lymphocyte-associated protein 2 beta): enables, TAS PMID:14681235
- Pttg1 (pituitary tumor-transforming gene 1): enables, IDA PMID:14561405; IBA
- Cst7 (cystatin F (leukocystatin)): enables, IMP (occurs in microglial cell) PMID:28251676; IEA; IBA; ISO
- Birc6 (baculoviral IAP repeat-containing 6): enables, ISS; IEA; ISO
- Csn2 (casein beta): enables, IBA; ISO

Genes annotated directly: enables, IEA; IBA; ISO (9):
Cst3, Cst5, Csta1, Cstb, Cstdc6, Kng1, Stfa1, Stfa2, Stfa3

Genes annotated directly: enables, IEA (12):
Ahsg, Cst11, Cst12, Cst13, Cst6, Cst8, Cst9, Cstdc1, Cstdc2, Cstl1, Fetub, Hrg

Genes annotated directly: enables, IEA; ISO (9):
Stfa2l1, Cstdc4, Xiap, Ltf, Csta2, Cstdc5, Serpinb13, Kng2, Csta3

Genes annotated directly: enables, ISO (5):
- Nol3 (nucleolar protein 3 (apoptosis repressor with CARD domain))
- Serpinb3a (serine (or cysteine) peptidase inhibitor, clade B (ovalbumin), member 3A)
- Serpinb3c (serine (or cysteine) peptidase inhibitor, clade B, member 3C)
- Serpinb3d (serine (or cysteine) peptidase inhibitor, clade B (ovalbumin), member 3D)
- Snca (synuclein, alpha)

Genes annotated directly: enables, IBA (4):
- Naip6 (NLR family, apoptosis inhibitory protein 6)
- Naip7 (NLR family, apoptosis inhibitory protein 7)
- Naip2 (NLR family, apoptosis inhibitory protein 2)
- Naip5 (NLR family, apoptosis inhibitory protein 5)

Further genes annotated to more specific terms (2):
- Capn2 (calpain 2)
- Cast (calpastatin)
